Organism: Escherichia coli K-12
Source: Gene Ontology annotations
Aspect: molecular function
Evidence codes: IBA biological aspect of ancestor; IDA direct assay; IEA electronic annotation

Genes annotated directly (1):
- apt: enables, IDA PMID:4328693; IEA; IBA

GO term: adenine phosphoribosyltransferase activity
Catalysis of the reaction: AMP + diphosphate = adenine + 5-phospho-alpha-D-ribose 1-diphosphate.
Identifier: GO:0003999
Parent terms: is a purine phosphoribosyltransferase activity
